# GOBP_RRNA_BASE_METHYLATION

Organism: Mus musculus
Source: MSigDB 2026.2.Mm, GO biological process

rRNA base methylation

Members (9):
Bud23, Emg1, Fdxacb1, Mettl15, Nop2, Nsun5, Nsun6, Spout1, Trmt112

Exact source: GO:0070475
